# 11-cis-retinal 3,4-desaturase activity (GO:0061899)

Organism: Homo sapiens
Source: miEAA, GO Annotations indirect mature

microRNAs (50):
hsa-miR-1273h-3p, hsa-miR-129-5p, hsa-miR-1299, hsa-miR-1304-3p, hsa-miR-3158-5p, hsa-miR-3166, hsa-miR-3187-3p, hsa-miR-335-5p, hsa-miR-3663-5p, hsa-miR-376a-3p, hsa-miR-376b-3p, hsa-miR-4418, hsa-miR-4435, hsa-miR-4438, hsa-miR-4527, hsa-miR-4667-3p, hsa-miR-4701-5p, hsa-miR-4716-5p, hsa-miR-4731-5p, hsa-miR-4732-3p, hsa-miR-4749-3p, hsa-miR-4755-3p, hsa-miR-4771, hsa-miR-4781-3p, hsa-miR-5089-5p,
hsa-miR-509-3-5p, hsa-miR-509-5p, hsa-miR-5193, hsa-miR-548s, hsa-miR-5589-5p, hsa-miR-588, hsa-miR-6078, hsa-miR-6128, hsa-miR-6131, hsa-miR-619-5p, hsa-miR-6503-5p, hsa-miR-6504-3p, hsa-miR-6506-5p, hsa-miR-6753-3p, hsa-miR-6807-5p, hsa-miR-6854-5p, hsa-miR-6881-3p, hsa-miR-6887-3p, hsa-miR-6890-3p, hsa-miR-7107-3p, hsa-miR-7151-3p, hsa-miR-7705, hsa-miR-874-5p, hsa-miR-875-3p, hsa-miR-877-3p
